# DYRK1B IDG kinase ARCHS4 coexpression

Organism: Homo sapiens
Source: Enrichr library ARCHS4 IDG Coexp
Set type: genes whose expression correlates most with the named gene across public RNA-seq samples
Resource: http://amp.pharm.mssm.edu/archs4

Genes (299):
MYOZ1, DVL1, MYL2, PPM1J, RNF123, ANKRD23, PRKAG3, OPTN, DCAF6, MYH2, LRRC20, C20orf141, FAM187B, RNF151, EEF1A2, TSSK1B, ACTA1, AMPD1, TMEM38A, H1-9P, ACTRT2, C10orf71, GARIN6, PPP1R3C, ASB5,
HRC, TRIM63, SYNPO, MAST2, CIMAP1D, CCDC188, KBTBD13, XIRP1, MROH5, RP11-613H2.1, TRDN, CACNB1, IDI2, FBP2, ACHE, TCAP, TRIM7, TBATA, PLPP7, LRRC14B, PLAC8, PEBP4, TNP1, PRR30, PFKFB1,
LRRC30, TMEM52, UBQLN3, ODF1, CA3, PTP4A3, NMRK2, TNNC1, SGCG, HHATL, LDB3, CCDC196, RP11-566K19.5, ADPRHL1, CORO6, FBXW5, RBM24, MYH1, PFKM, SPEM1, SMTNL1, FHL3, MYF6, SLN, YIPF7,
RP11-457D20.2, RP11-451G4.2, DNAJC4, ASB10, SPATA31E1, MYPN, MYH7B, LDHD, SLC25A4, IFT46, MYOM2, USP13, MYOZ3, KIF2B, SPATC1, SMCO1, SYPL2, C16orf82, ENO3, TFAMP1, MATK, ZDHHC19, MYO18A, SRL, SPEM2,
TTLL8, ABLIM2, ZBTB47, MYOT, YBX3, DES, PDLIM3, MYO18B, MAPK12, CALML6, TNNC2, INTS15, MYL1, SHISA4, MB, C10orf62, KLHL41, MYH7, GOLGA6L2, TACC2, KLHL40, CLIC5, DUSP29, POPDC3, CHRNA10,
RTN2, DNASE1L1, CAPN3, BPIFA3, DUSP13B, TNNT3, WDTC1, CACNA1S, TXLNB, DRICH1, RAD23A, CPT1B, SPEG, SCN4A, LBX1, SRRM5, PCSK4, CCDC185, AP2A1, GPD1L, GOLGA6C, MSS51, TBC1D28, KLHL38, SGCA,
SMKR1, TNNI2, ATP2A1, HOMER2P2, ADSS1, GOLGA6L3P, SYNPO2L, CASQ1, RP11-592N21.1, COX7A1, FBXO40, SMCP, MYOM3, TNP2, MYADML2, VN1R32P, SNTA1, COX6A2, OGDH, NRAP, SMPX, HJV, ART3, CACNG6, KLHL31,
RP11-402G3.5, ACTN3, ALPK3, TCEA3, GARIN3, C3orf22, PROB1, SPTB, HSPB8, TSSK6, MYOZ2, PERM1, JPH2, LRRC37BP1, CSRP3, HLA-F, PPDPFL, RP11-24M17.5, CACNG1, MYBPC2, CKM, RP11-486O13.5, KBTBD12, SPPL2C, PRKACA,
VGLL2, CRAT, TNNI1, KIF1C, CPTP, GAMT, RP11-766F14.2, HSPB6, PACSIN3, HSPB7, STAC3, TEX44, PGAM2, LRRC2, SMYD1, ABRA, UNC45B, GTF2IP20, MACROD1, TNNT1, STYXL2, CMYA5, AC130709.1, KCNJ12, DNAJB8,
MS4A14, DMPK, MAMSTR, JPH1, TRIM54, S100A1, LMOD2, SVIL, RPL3L, BIN1, SEMA6C, DUSP26, PHKA1, FITM1, MYOM1, PYGM, ASB2, PRKRIP1, TPM2, FHL1, GOLGA6L10, LRRC39, CAV3, AKAP1, CLCN1,
RPL7P3, MYL11, FXYD1, ATP2A2, SORBS3, CKMT2, COQ8A, DHRS7C, ESRRA, TMOD4, CAP2, GYS1, MYBPC1, NEB, PPP1R3A, PADI2, ART1, SCN1B, TBX1, AGL, TSKS, STBD1, H1-7, MYL3, PGM1,
UCP3, SPATA3, NT5C1A, C21orf140, CCDC63, SPATA31F1, HDAC11, RYR1, XIRP2, ANKRD2, OBSCN, ASB12, DDIT4L, ACTN2, RRAD, SMTNL2, SH3BGR, FYCO1, CAND2, MUSTN1, APOBEC2, PPP1R1A, GARIN5B, TSSK2
